# muscle thin filament assembly (GO:0071689)

Organism: Caenorhabditis elegans
Source: WormEnrichr library GO Biological Process AutoRIF
Set type: genes linked to the term through PubMed papers that mention both

Genes (13):
- unc-112 (Protein unc-112)
- aip-1 (AN1-type domain-containing protein)
- pat-3 (Integrin beta pat-3)
- cyk-1 (WAPL domain-containing protein)
- unc-97 (LIM domain-containing protein unc-97)
- unc-95 (LIM domain-containing protein unc-95)
- let-268 (Procollagen-lysine,2-oxoglutarate 5-dioxygenase)
- unc-94 (Tropomodulin)
- atn-1 (Alpha-actinin, sarcomeric)
- pat-6 (Paralyzed arrest at two-fold protein 6)
- pat-4 (Integrin-linked protein kinase homolog pat-4)
- unc-98 (Zinc finger protein unc-98)
- unc-96 (CRE-UNC-96 protein)
